positive regulation of neuron remodeling (GO:1904801)
Drosophila melanogaster, FlyEnrichr library GO Biological Process GeneRIF Predicted zscore

Set type: genes predicted for the term from their co-expression with genes already linked to it

Genes (100):
Pvf3, Pka-C1, bchs, Lar, 5-HT1A, Sik2, cmpy, elav, TBPH, pan, bun, fwe, nSyb, nwk, Nf1, Snap25, Ace, Tusp, sgg, AGO1, shep, baz, cpo, Eip75B, shi,
eIF4EHP, Syt4, Galphao, rut, Appl, Sema1a, inaE, Nep3, ICA69, Pde6, Dap160, Snoo, Hr3, Oamb, rg, mGluR, tow, Octalpha2R, unc-13, Syt1, mei-P26, dnc, Nlg3, Rab3, CASK,
Gr43a, sns, Met, 5-HT2B, Neto, dlg1, side, fred, RabX4, Synj, Plc21C, Syx1A, Gfrl, Nlg2, Ggamma1, Blimp-1, RhoGAPp190, ths, futsch, Sh, 2mit, unc-104, Rh7, Cow, pum,
Alk, Mef2, Pdp1, Actbeta, Hs3st-A, S6kII, cpx, Schip1, Cadps, brp, Nrx-1, Shal, Rbfox1, ps, Dscam2, flw, Ten-a, CHES-1-like, Aplip1, ct, Mkp3, Toll-6, Syn, CaMKII, Rbp
